Organism: Homo sapiens
Source: Harmonizome dataset DisGeNET Gene-Phenotype Associations
Set type: phenotype
Association: gene-phenotype associations curated from genetic association studies
Measurement: genetic association by data aggregation from genome-wide association and other genetic association studies

Genes (48):
- CCDC39 (coiled-coil domain 39 molecular ruler complex subunit)
- CCDC40 (coiled-coil domain 40 molecular ruler complex subunit)
- CCNO (cyclin O)
- CFAP298 (cilia and flagella associated protein 298)
- CFAP300 (cilia and flagella associated protein 300)
- CFTR (CF transmembrane conductance regulator)
- DNAAF1 (dynein axonemal assembly factor 1)
- DNAAF11 (dynein axonemal assembly factor 11)
- DNAAF19 (dynein axonemal assembly factor 19)
- DNAAF2 (dynein axonemal assembly factor 2)
- DNAAF3 (dynein axonemal assembly factor 3)
- DNAAF4 (dynein axonemal assembly factor 4)
- DNAAF5 (dynein axonemal assembly factor 5)
- DNAAF6 (dynein axonemal assembly factor 6)
- DNAH1 (dynein axonemal heavy chain 1)
- DNAH11 (dynein axonemal heavy chain 11)
- DNAH5 (dynein axonemal heavy chain 5)
- DNAI1 (dynein axonemal intermediate chain 1)
- DNAI2 (dynein axonemal intermediate chain 2)
- DNAJB13 (DnaJ heat shock protein family (Hsp40) member B13)
- DNAL1 (dynein axonemal light chain 1)
- DRC1 (dynein regulatory complex subunit 1)
- DRC2 (dynein regulatory complex subunit 2)
- DRC4 (dynein regulatory complex subunit 4)
- GAS2L2 (growth arrest specific 2 like 2)
- HYDIN (HYDIN axonemal central pair apparatus protein)
- LRRC56 (leucine rich repeat containing 56)
- MAT1A (methionine adenosyltransferase 1A)
- MCIDAS (multiciliate differentiation and DNA synthesis associated cell cycle protein)
- NME8 (NME/NM23 family member 8)
- ODAD1 (outer dynein arm docking complex subunit 1)
- ODAD2 (outer dynein arm docking complex subunit 2)
- ODAD3 (outer dynein arm docking complex subunit 3)
- ODAD4 (outer dynein arm docking complex subunit 4)
- OFD1 (OFD1 centriole and centriolar satellite protein)
- RPGR (retinitis pigmentosa GTPase regulator)
- RSPH1 (radial spoke head component 1)
- RSPH3 (radial spoke head 3)
- RSPH4A (radial spoke head component 4A)
- RSPH9 (radial spoke head component 9)
- SCNN1A (sodium channel epithelial 1 subunit alpha)
- SCNN1B (sodium channel epithelial 1 subunit beta)
- SCNN1G (sodium channel epithelial 1 subunit gamma)
- SELENBP1 (selenium binding protein 1)
- SMO (smoothened, frizzled class receptor)
- SPAG1 (sperm associated antigen 1)
- STK36 (serine/threonine kinase 36)
- ZMYND10 (zinc finger MYND-type containing 10)

Set: Halitosis
Link: https://www.disgenet.org/browser/0/1/0/C0018520
